Organism: Danio rerio
Source: Gene Ontology annotations
Aspect: molecular function
Evidence codes: IBA biological aspect of ancestor; IEA electronic annotation

Genes annotated directly (2):
- ptgr1.2 (prostaglandin reductase 1, tandem duplicate 2): enables, IEA
- ptgr2 (prostaglandin reductase 2): enables, IEA; IBA

GO term: 15-oxoprostaglandin 13-reductase [NAD(P)+] activity
Catalysis of the reaction: 13,14-dihydro-15-oxo-prostaglandin E2 + NAD(P)+ = 15-oxoprostaglandin E2 + H+ + NAD(P)H.
Identifier: GO:0047522
Synonyms: (5Z)-(15S)-11alpha-hydroxy-9,15-dioxoprostanoate:NAD(P)+ delta13-oxidoreductase activity; 15-oxo-Delta(13)-prostaglandin reductase activity; 15-oxoprostaglandin 13-oxidase [NAD(P)+] activity; 15-oxoprostaglandin 13-oxidase activity
Parent terms: is a oxidoreductase activity, acting on the CH-CH group of donors, NAD or NADP as acceptor
